# intermediate stratum of r1BM

Organism: Mus musculus (genes given as human orthologs)
Source: Harmonizome dataset Allen Brain Atlas Adult Mouse Brain Tissue Gene Expression Profiles
Set type: tissue
Association: gene-tissue associations by differential expression of gene across tissues
Measurement: gene expression by in situ hybridization

High expression (325):
PAFAH1B3, TWIST2, RNF152, SPA17, BARD1, SPTLC3, OR4Q3, FAM47A, SH2D1A, SEC24A, CDC6, UBL3, AMPD3, LPAR1, FGD5, AMIGO3, VIPR2, FAM8A1, RGN, SLC22A3, SLC17A8, REG3A, AP2A1, TMC1, TESPA1,
MVD, PLOD1, UBE3A, ALDH1A1, PLIN3, TPH2, PLOD2, OMP, SRFBP1, C1QB, GIGYF1, RCAN3, SLC6A4, OR2T8, SLC46A2, CDH8, NR1H4, NECAP1, CHRNA5, PDILT, ODF4, NSUN4, NYX, SHCBP1L, HPS1,
GCH1, BBS4, MYRF, AP3B1, NDOR1, PRR5L, TSC1, CLEC5A, FGFR4, CRYBA2, RS1, RNF111, ARRDC3, CLCN5, SLC25A13, OR1L8, CORIN, ANKRD24, ROPN1L, CSF1, TBCD, DDIAS, MCEMP1, PSME1, HCAR2,
ASPA, DDX3X, ITPK1, CD70, PAX7, SCG5, NANOG, CEBPG, CHD5, SLCO3A1, HAPLN2, SLC18A2, CDS2, AKAP8, USF2, PDGFRL, NSUN6, VPS52, YWHAE, LOC100129520, RAB5A, UGT8, SHOC2, NME1, GNAT2,
IFIT1, MMP23B, CHD2, DBX1, CCDC120, GNG2, PCDHAC1, CBFA2T2, MOBP, GUCY2F, DDC, PRKN, LIMS1, DNM1L, RAVER1, DNAJC25, SPRYD3, RBSN, FBN1, ARHGEF6, NTF3, GALM, HTR1A, SERPINB7, RAD51,
ELOVL1, ATF4, CYB5B, OLIG1, PBDC1, GLOD4, KLHDC8A, LTN1, NUDT21, DCC, CERS2, PPARGC1A, SERGEF, ENPP5, LRRC69, GPR141, DCST1, TRAPPC5, PRDX2, STAT6, GATA5, MCRIP1, SLC35G2, EN1, JAM3,
TSSK4, IL27RA, PCSK4, ATP2C1, PPP1R3D, PLAU, SEPTIN3, PGGHG, COL11A1, SLC10A4, SNRPD2, GLS, ARHGEF10, GMPS, CHCHD2, SPCS1, INSL6, MAB21L1, CCL28, CA3, LOC728637, PGD, VCL, SNX33, CRAT,
FAM169A, HCRTR1, TUBGCP3, HDAC6, RASSF1, P4HTM, CNR2, RNMT, STEAP4, PSMB2, PPP1R14A, CACYBP, OR52H1, FAM184A, PTGER4, PPM1A, SNX6, BAP1, SOX10, SLC6A3, RNF34, SPG7, SLC40A1, PSMA6, RAB31,
NAA80, KIF13B, PAX3, MTMR1, LDHD, SLC39A11, CNTN4, NDE1, TNFSF13, RTN4IP1, TFF3, CRB1, PHLPP2, PJVK, GTF3C1, ACP7, LRPAP1, AMTN, ZNF202, TONSL, SLC6A1, ZBTB2, CNTRL, ARID1B, TFAP2C,
RALYL, BPNT1, IL36B, SCARB2, COXFA4L3, PPP2R2B, CNTN1, RAC2, TEDDM1, TACR3, PTBP2, GPR142, PDE1C, FDFT1, KRT84, DENND1B, MGAT3, PRR18, ACOT13, PCDHB16, DPH2, RELA, ATRAID, GPR37, BCL2L1,
CLEC10A, GP1BB, TEX36, GJC3, COPA, CHCHD1, OTP, EEF1D, NTRK1, TMPRSS12, ANKRD28, UBP1, RER1, DAAM2, CMA1, IPO4, MED19, MYOM3, TLE5, ZC3H6, ADIPOR2, DYNLT2B, CAMP, MAGEE1, PDCD1,
FAN1, SYT9, CD69, ANKS3, RUSC2, PPP1R16A, DNLZ, MARCHF8, OR5A1, RGS5, AKR1B1, CYTH2, MRPL54, CCNH, DNAJC1, CPA5, EN2, ALDH5A1, ARHGEF15, ZSCAN10, TMCC3, TM2D3, NME5, TSSK1B, FOXA1,
CDC16, TMEM41B, CSTF2, GPR61, CLK1, PPP4R1, TMEM33, KDM2B, MFSD2B, ST3GAL3, PLXNB3, ANKRD6, TMLHE, CKLF, PHB2, GUCY2C, UBE2J1, SMG6, PNOC, GPT2, AGGF1, SH2D7, PGM3, SEPTIN7, ETFB

Low expression (237):
FIRRM, VEGFC, SKA1, PLCB2, COX7A1, GLIPR2, RILP, OR52J3, IGFN1, OTUB2, NSMCE4A, FEZF2, ADAM21, RAB3D, XPA, PEX11G, IL5RA, PKP2, GDPGP1, DYTN, PBX1, LOC728763, TMEM202, DRC5, GTF2A1,
OR6F1, C19orf67, ADAMTS13, MED9, GSTK1, CCDC122, LPAR4, PHETA2, KCNK4, PUS3, STPG3, BAZ1A, TDRD6, TTC16, PDE7B, OXNAD1, CTSW, GMEB2, TMEM215, CFAP96, DENND4C, PRELID2, PCDHA13, FURIN, INSM1,
FNDC3B, TNNI2, DNHD1, BCL2L11, MMP25, IQCK, AHDC1, ADAM18, KRT34, GNRH1, NOC4L, SCUBE1, NR4A3, GABRA5, CALHM4, CALHM6, RASL10A, SCUBE2, AP4S1, ZC3H3, SERTAD1, IPMK, MESP1, DBX2, TEN1,
IL7, PDE8B, CCDC154, SLC46A1, CCDC182, UHRF2, SLC34A3, RNASE11, VCPKMT, REV1, MEI4, ADAMDEC1, ORC6, KIF2B, ZCWPW1, HPD, TFAP2B, TAAR2, AXIN2, UNC13D, TTC13, NIPAL2, HABP2, GCC2, MMP10,
RIBC1, EIF1AD, TUBAL3, CACNA1S, SRSF11, BATF3, SLC16A8, TRIB1, CRTC1, WNT10A, SPIN4, KCNG1, CAPG, CIB4, ZFAND1, MNMIP1, S100A13, ZNF287, TMEM181, TAS2R10, C11orf68, FSTL4, C1orf146, FAM81A, CYRIB,
GEMIN8, SLC66A1, PCDH8, SYCP1, FHIP1A, SATB2, NQO1, SRA1, MSTN, FBXO47, NMNAT1, CRB2, FBXO6, SPATA4, ARHGEF19, LYPD8, EQTN, UGGT2, TBX4, LHX2, CASP3, POR, UGT2B7, IGFBP1, HHIPL1,
LIMA1, ZNF416, IQGAP2, KLF8, PRKAA2, IL18RAP, PPIL4, CDH17, MYBPC1, TEX56P, TENT4B, KCTD2, TET3, RWDD3, FER1L5, CTRC, SPOCK1, MRC2, RTL3, TMEM273, SLK, GNG10, NINL, RTN4RL2, NASP,
MOS, CCDC80, FAM162B, TXK, NSD1, RYBP, KRTAP15-1, GKN1, SELENBP1, ATP6V0D2, TRIP6, DNAH8, SERPINB9, CCDC57, SCGB3A2, IL21R, VSIG4, NUFIP2, PHRF1, PPP3CA, SHBG, MAFB, IFI44L, DSC3, CSNK1A1,
TRIM45, OBP2B, PNP, GOLGA2, DSCC1, MANBAL, SEH1L, CSAD, PDZRN3, MOCOS, C2orf69, CRYGB, SLC41A1, KRT27, MRPL41, TP63, MICAL2, EOMES, PCDHGB1, SACK1A, SLC43A3, FAM163B, PRRG2, CLEC4A, WDR73,
SPP2, RUMY1, RAPGEF2, CYP27B1, DRC9, SLC30A10, PCDHGA4, GLMN, FKBP5, TSACC, ARL5B, CYP2U1
